GO term: regulation of oxygen metabolic process
Species: Mus musculus
Database: Gene Ontology annotations
Description: Any process that modulates the frequency, rate or extent of oxygen metabolic process.
Identifier: GO:2000374
Synonyms: regulation of diatomic oxygen metabolic process; regulation of oxygen metabolism
Parent terms: is a regulation of metabolic process
Regulates: regulates oxygen metabolic process
Aspect: biological process
Evidence codes: IMP mutant phenotype

Genes annotated directly (1):
- Rnf34 (ring finger protein 34): involved in, IMP PMID:22064484
